Organism: Schizosaccharomyces pombe
Source: PomBase single-locus phenotype annotations

Genes whose perturbation gives this phenotype (1):
- spa2 (GTPase-activating protein): spa2delta (deletion, cell growth assay) PMID:40931936

Further genes annotated to more specific terms (2):
tor1, gcn2

Phenotype: abnormal cellular response to starvation during vegetative growth
A stress response phenotype in which the response to starvation for one or more nutrients is abnormal in the vegetative growth phase of the life cycle.
Identifier: FYPO:0001339
Synonyms: abnormal cellular response to depletion during vegetative growth; abnormal cellular response to deprivation during vegetative growth
Parent terms: is a abnormal cellular response to starvation; is a abnormal cellular response to stress during vegetative growth
Child terms with annotated genes: delayed onset of mitotic cell cycle arrest during cellular response to hydroxyurea (1); abnormal transcriptional response to amino acid starvation (1)
